# water channel activity (GO:0015250)

Organism: Caenorhabditis elegans
Source: WormEnrichr library Coexpression Predicted GO Molecular Function 2018
Set type: genes predicted for the term from their co-expression with genes already linked to it

Genes (26):
- asd-2 (K Homology domain-containing protein;RNA-binding protein asd-2)
- atgp-1 (Aamy domain-containing protein;alpha-glucosidase)
- cka-2 (Choline kinase A2)
- cnb-1 (EF-hand domain-containing protein;Protein phosphatase 2B regulatory subunit cnb-1)
- efn-2 (Ephrin RBD domain-containing protein)
- egl-44 (TEA domain-containing protein;Transcription enhancer factor-like protein egl-44)
- elt-3 (Transcription factor elt-3)
- gpa-17 (G Protein, Alpha subunit)
- hex-2 (beta-N-acetylhexosaminidase)
- his-71 (Histone H3.3 type 1)
- inx-13 (Innexin)
- inx-15 (Innexin)
- inx-17 (Innexin-17)
- inx-5 (Innexin-5)
- lev-1 (Acetylcholine receptor subunit beta-type lev-1)
- nsy-4 (Clc-like protein)
- pat-4 (Integrin-linked protein kinase homolog pat-4)
- pmk-3 (Mitogen-activated protein kinase pmk-3;mitogen-activated protein kinase)
- rfip-1 (FIP-RBD domain-containing protein)
- slc-25A10 (Mitochondrial dicarboxylate carrier)
- sym-2 (RNA-binding protein sym-2;RRM domain-containing protein)
- ugt-46 (Putative UDP-glucuronosyltransferase ugt-46;glucuronosyltransferase)
- unc-115 (Actin-binding lim zn-finger protein limatin involved in axon guidance)
- unc-43 (Calcium/calmodulin-dependent protein kinase II association-domain domain-containing protein;Calcium/calmodulin-dependent protein kinase type II)
- unc-98 (Zinc finger protein unc-98)
- ZK616.1 (RRM domain-containing protein)
